Organism: Mus musculus
Source: miEAA, miRTarBase mature

microRNAs (4):
- mmu-miR-877-5p
- mmu-miR-5110
- mmu-miR-29b-3p
- mmu-miR-29a-3p

microRNA set: Col4a4
